Organism: Homo sapiens
Source: miEAA, NPInter mature

microRNAs (27):
hsa-miR-1207-3p hsa-miR-96-3p hsa-miR-920 hsa-miR-616-3p hsa-miR-3138 hsa-miR-4289 hsa-miR-544b hsa-miR-664a-3p hsa-miR-665 hsa-miR-10b-3p hsa-miR-3160-3p hsa-miR-485-3p hsa-miR-586 hsa-miR-30b-3p hsa-miR-4267 hsa-miR-219a-1-3p hsa-miR-298 hsa-miR-1827 hsa-miR-10a-3p hsa-miR-650 hsa-miR-32-3p hsa-miR-15b-3p hsa-miR-887-3p hsa-miR-135b-3p hsa-miR-766-3p
hsa-miR-135a-5p hsa-miR-548s

microRNA set: ZNF253
